Organism: Homo sapiens
Source: Harmonizome dataset DISEASES Curated Gene-Disease Association Evidence Scores
Set type: disease
Association: gene-disease associations by integrating evidence from manual literature curation
Measurement: association by literature curation

Genes (220):
ACSL4, ACTB, ACTG1, ADAT3, AFF2, AHDC1, AIFM1, ALDH18A1, ALDH3A2, ANK3, ANKRD11, AP1S1, AP1S2, ARHGEF6, ARID1A, ARID1B, ARL6, ARX, ASNS, ASPM, ATP6AP2, ATP8A2, ATR, ATRX, BBS1,
BBS10, BBS12, BBS2, BBS4, BBS5, BBS7, BBS9, BCAP31, BRAF, BRWD3, C12orf57, C2CD3, CA8, CACNG2, CAMTA1, CASK, CC2D1A, CCBE1, CDH15, CDK5RAP2, CDKL5, CEP135, CEP152, CEP290, CEP63,
CLIC2, CLN8, COG6, CPAP, CRADD, CRBN, CTCF, CTNNB1, CUL4B, DCHS1, DEAF1, DLG3, DNA2, DNMT3A, DOCK8, DYNC1H1, DYRK1A, EFTUD2, EHMT1, ELOVL4, EML1, EPB41L1, ERCC6, EYA1, FAT4,
FGFR1, FGFR2, FMR1, FOXG1, FOXP1, FTSJ1, GATAD2B, GDI1, GMPPA, GRIA3, GRIK2, GRIN1, GRIN2B, HCFC1, HDAC4, HDAC8, HERC2, HPD, HSD17B10, HUWE1, IGBP1, IL1RAPL1, INPP5E, IQSEC2, IRX5,
KCNE5, KCNJ10, KCNK9, KCNQ2, KDM5C, KDM6A, KIF1A, KIF7, KIRREL3, KNL1, KPTN, KRAS, L1CAM, LARP7, MAN1B1, MAOA, MAP2K1, MAP2K2, MAPK10, MBD5, MCPH1, MECP2, MED12, MED23, MEF2C,
MKKS, MKS1, NEXMIF, NIN, NIPBL, NSDHL, NSUN2, OPHN1, PACS1, PAK3, PAX1, PAX6, PCDH19, PGAP1, PGAP2, PGAP3, PHF6, PHF8, PIGL, PIGO, PIGV, PNKP, PQBP1, PRPS1, PRSS12,
PTDSS1, RAB39B, RAB3GAP2, RAB40AL, RAD21, RBBP8, RBM28, RPS6KA3, SATB2, SCN8A, SEPSECS, SHROOM4, SLC35A3, SLC6A8, SLC9A6, SLITRK1, SMARCA2, SMARCA4, SMARCB1, SMARCE1, SMC1A, SMC3, SMS, SOBP, SOX11,
SOX3, SPTAN1, SRD5A3, SRPX2, ST3GAL3, ST3GAL5, STIL, STXBP1, SYNGAP1, SYP, TAF2, TAT, TBC1D24, TBCE, TCF4, TECR, THOC6, TMCO1, TMEM67, TRAPPC9, TRIM32, TSPAN7, TTC21B, TTC8, TUSC3,
TXNDC12, UBE2A, UBE3B, UPF3B, USP9X, VLDLR, VPS53, WASHC4, WDPCP, WDR62, WDR81, ZBTB16, ZBTB18, ZC4H2, ZDHHC15, ZDHHC9, ZEB2, ZNF335, ZNF711, ZNF81

Gene set: developmental disorder of mental health
A disease of mental health that occur during a child's developmental period between birth and age 18 resulting in retarding of the child's psychological or physical development. (Human Disease Ontology, DOID_0060037)
